# PC(16:1(9Z)/22:6(4Z,7Z,10Z,13Z,16Z,19Z))

Organism: Homo sapiens
Source: Harmonizome dataset HMDB Metabolites of Enzymes
Set type: metabolite
Association: protein-metabolite associations by manual literature curation
Measurement: association by literature curation

Genes (77):
PTDSS1, PLA2G4E, LPCAT3, ATP11B, CHKA, PLD4, ATP8A1, PLD2, CLC, PLCD3, PLD1, LYPLA1, PLA2G12B, SGMS2, LYPLA2, MOGAT2, LRAT, PLSCR2, LPCAT2, PCYT1A, BDH1, PLA2G2E, PITPNM2, PLSCR1, SGMS1,
PLA2G4A, PLA2G4F, PLD3, PLA2G2D, ATP8B3, PLB1, PLSCR4, CHPT1, PITPNB, ATP10B, PLA2G3, PLA2G12A, ATP9A, PLTP, LPCAT1, ATP10A, ARFGAP1, PEBP4, PEMT, PEBP1, PITPNM3, ABCB4, PLA2G5, CEPT1, PCYT1B,
PITPNM1, PLSCR5, ATP11C, PLA2G2A, PLA2G1B, APOA5, PLA2G2C, PLA2G4C, ATP8A2, PLA2G4D, PLA2G6, PLA2G10, LCAT, ATP8B1, ATP11A, ATP10D, PLA2G15, PLSCR3, ATP8B4, PLA2G2F, PNPLA6, ATP8B2, PITPNA, PLA2G4B, PCTP,
PLD6, SCGB1A1

Link: http://www.hmdb.ca/metabolites/HMDB08023
